Set: PMC10019710-pone.0281637.s005.xlsx-SLE Down CC-Genes
Species: Homo sapiens
Database: Enrichr library Rummagene signatures
Study: PMC10019710
Set type: gene sets mined from supplementary tables of open-access papers
Resource: https://rummagene.com/

Labelled down (19):
CAMSAP1, HSD3B2, SLC27A5, HSD3B1, COBL, CDC23, ACVR2A, SMARCC2, PARD6B, STUB1, NDUFA5, RPL24, FCF1, IDH3B, CBL, RPL37A, ADRB2, RPL37AP8, STK10
